Organism: Mus musculus
Source: CellMarker 2.0
Tissue: Muscle
Condition: normal

Marker genes (2):
- Lyve1 (lymphatic vessel endothelial hyaluronan receptor 1): experiment (PMID 35439171)
- Ccl21a (C-C motif chemokine ligand 21 (serine)): experiment (PMID 35439171)

Cell type: Lymphatic endothelial cell, Muscle
Cell Ontology: CL:0002138
Papers: An estrogen-sensitive fibroblast population drives abdominal muscle fibrosis in an inguinal hernia mouse model. JCI insight 2022 (PMID 35439171)
